Oligodendrocytes, Ear
Mus musculus, singleCellBase

Papers: Defective Tmprss3-Associated Hair Cell Degeneration in Inner Ear Organoids
Tissue: Ear

Markers, PMID 31204303 (1):
- Olig1 (oligodendrocyte transcription factor 1)
